# CC2D1A (coiled-coil and C2 domain containing 1A)

Organism: Homo sapiens
Source: ChEA3 tissue library, colon
Content: genes co-expressed with the factor in samples of this tissue

Co-expressed genes (300):
TRPM4 OSBPL7 BICDL2 MPST LLGL2 GPT CES3 CLDN3 HSD11B2 AMN BDH1 MVP ACADS GAK EPHA10 NOXA1 SACK1E AIFM3 TJP3 ERN2 SLC39A5 TST RAPGEFL1 KLC4 CAMSAP3
TPRN MINK1 SHROOM1 MAMDC4 PPP1R16A PGAP3 LDHD ACADVL PROM2 ARHGEF10L ABR PLEKHJ1 HACL2 D2HGDH IMPA2 MIGA2 SH2B1 FCSK PIGZ IL17RE URAD MIR1199 CRACR2B PWWP2B SLC67A1
SLC6A7 HOOK2 PPP1R1B EPS8L3 EXD3 INPP5J TMEM184A RAB40C HDHD3 INF2 EPN3 IHH ARHGEF16 TCEA3 STAP2 ELF3 PFKL YBX2 ESRRA MCRIP2 PRR15 PLEKHG6 PLEKHA6 BAIAP2L2 CYP4F12
ARHGAP44 ZBTB7B CAPN5 EPS8L2 WNK4 GBA2 HECTD3 PTK6 TMEM54 SCAP SH3GLB2 DGKQ SLC33A2 ESRP2 NHSL3 PLCD1 VIPR1 HNF1B C6orf136 EPHX2 FAM234A MAPK3 ECHDC2 CDC42EP5 EYA2
FBXW5 CDHR5 MAST2 GRTP1 DQX1 ACAD10 MGAT4B ENGASE MAPK13 SPACA4 ARRDC1 ANKRD9 RASSF7 ENTPD6 ABCC3 CISD3 NEURL1 ASL EPN1 WNK2 OAF DAB2IP PRKAB1 SERINC2 SH3RF2
ABO PLA2G4F NRARP MPND GPRC5C NADSYN1 USH1C ADCY6 SLC22A23 ITPKA STARD10 FHIP1B ZNF703 CACFD1 MMP15 ATP2C2 MYO7B ARHGAP27 RFLNA CEBPA MYH14 MICALL2 EXOC3L4 MTMR11 GIPC1
VILL TPCN1 ANO9 SEMA4G MOGAT2 CDX1 CMBL QTRT1 NGEF AJM1 TTC38 COMTD1 ATG4D DAGLA NAPRT FUT3 MLXIP CKMT1A ALKBH7 ERBB2 DNM2 NR2F6 CWH43 SPIRE2 ZNF219
PAK4 LPCAT4 CDC42BPG ST14 TMEM82 COQ4 SMPD3 ESPN AOC1 INAVA CHP2 FASTK CLCN2 TMCO4 DGAT1 PHYKPL VDR FXYD3 TMC4 GSTK1 SPHK2 APOBR IGSF9 FOXD2 HADH
KIFC2 PRR5L SLC8B1 HIP1R AC009014.3 ETHE1 LGALS4 CKMT1B ROGDI PADI2 ECH1 NEU4 PLCD3 IGSF8 FN3K PPP1R14D COX5A PLXNB1 KLK1 TNK1 CCHCR1 HNF1A SULT1A1 ZFYVE27 PXMP2
MAN2C1 SLC67A1-AS ACSF2 MISP RHOT2 GNA11 SLC44A4 RILP AGPAT2 PKP3 ELMO3 GRAMD4 ANO7 VSIG2 TNFRSF14 SCNN1A AGFG2 ZFYVE28 RAB25 NT5C FBXL8 CAPN15 LGALS9 RORC SLC9A1
TMEM63B TSC2 MGLL GAS6 KCNQ1 CGN AKR7A3 ULK3 CLDN7 TMEM44 YJU2B PDK2 PLEKHH1 SH3BP1 NR1I2 RETSAT RNPEP VPS28 NEIL1 NUDT22 CDK10 LGALS9C AKAP1 COXFA4L3 SEMA3B
PMM1 CRAT TRABD2A OVOL2 FAM3A DUSP8 SPINT1 HNF4A GALNT12 TLE2 UQCRC1 PNPLA2 ADCK5 ACO2 CHCHD10 CORO1B PTPRH DNPEP CHAD TMEM94 SPPL2B ADH1C KIF12 TTC22 PLEKHA7
